HCFC2
Homo sapiens, Enrichr library BioPlex 2017

Set type: proteins that physically interact with the named protein or belong to its complex
Resource: http://bioplex.hms.harvard.edu/

Genes (29):
- WDR5 (WD repeat domain 5)
- HELZ (helicase with zinc finger)
- HSPA8 (heat shock protein family A (Hsp70) member 8)
- CCT6B (chaperonin containing TCP1 subunit 6B)
- TUBB8 (tubulin beta 8 class VIII)
- IRF2 (interferon regulatory factor 2)
- DIDO1 (death inducer-obliterator 1)
- KMT2A (lysine methyltransferase 2A)
- MLL4
- NFE2L3 (NFE2 like bZIP transcription factor 3)
- RBBP5 (RB binding protein 5, histone lysine methyltransferase complex subunit)
- CCT7 (chaperonin containing TCP1 subunit 7)
- CREB3 (cAMP responsive element binding protein 3)
- KIAA0232 (KIAA0232)
- ASH2L (ASH2 like, histone lysine methyltransferase complex subunit)
- SETD1A (SET domain containing 1A, histone lysine methyltransferase)
- BOD1L1 (biorientation of chromosomes in cell division 1 like 1)
- CCT5 (chaperonin containing TCP1 subunit 5)
- CCT3 (chaperonin containing TCP1 subunit 3)
- HCFC1 (host cell factor C1)
- TCP1 (t-complex 1)
- OGT (O-linked N-acetylglucosamine (GlcNAc) transferase)
- CCT6A (chaperonin containing TCP1 subunit 6A)
- THAP2 (THAP domain containing 2)
- CCT4 (chaperonin containing TCP1 subunit 4)
- TUBA4A (tubulin alpha 4a)
- NUDCD3 (NudC domain containing 3)
- CXXC1 (CXXC finger protein 1)
- CCT2 (chaperonin containing TCP1 subunit 2)
